Macrophage:Artery
Homo sapiens, Enrichr library CellMarker Augmented 2021

Set type: marker genes of a cell type
Resource: http://biocc.hrbmu.edu.cn/CellMarker/

Genes (99):
- LRRC25 (leucine rich repeat containing 25)
- TNFAIP2 (TNF alpha induced protein 2)
- TLR8 (toll like receptor 8)
- LILRA3 (leukocyte immunoglobulin like receptor A3)
- SAMD9L (sterile alpha motif domain containing 9 like)
- FGR (FGR proto-oncogene, Src family tyrosine kinase)
- CTSA (cathepsin A)
- GBP2 (guanylate binding protein 2)
- SIGLEC1 (sialic acid binding Ig like lectin 1)
- CCRL2 (C-C motif chemokine receptor like 2)
- LILRB2 (leukocyte immunoglobulin like receptor B2)
- TMEM150B (transmembrane protein 150B)
- LGALS9 (galectin 9)
- TLR2 (toll like receptor 2)
- LGALS2 (galectin 2)
- FCGR2A (Fc gamma receptor IIa)
- SIRPB2 (signal regulatory protein beta 2)
- OSCAR (osteoclast associated Ig-like receptor)
- CTSS (cathepsin S)
- TAPBPL (TAP binding protein like)
- MVP (major vault protein)
- SIGLEC7 (sialic acid binding Ig like lectin 7)
- CTSB (cathepsin B)
- NCF1C (neutrophil cytosolic factor 1C (pseudogene))
- CARD16 (caspase recruitment domain family member 16)
- MPEG1 (macrophage expressed 1)
- TCIRG1 (T cell immune regulator 1, ATPase H+ transporting V0 subunit a3)
- CD68 (CD68 molecule)
- HK3 (hexokinase 3)
- SELPLG (selectin P ligand)
- CASP4 (caspase 4)
- C5AR1 (complement C5a receptor 1)
- AQP9 (aquaporin 9)
- PTAFR (platelet activating factor receptor)
- LILRA1 (leukocyte immunoglobulin like receptor A1)
- MS4A14 (membrane spanning 4-domains A14)
- CD300C (CD300c molecule)
- RNASE6 (ribonuclease A family member 6)
- IGSF6 (immunoglobulin superfamily member 6)
- C3AR1 (complement C3a receptor 1)
- SERPINA1 (serpin family A member 1)
- TFEC (transcription factor EC)
- SRGN (serglycin)
- SLC7A7 (solute carrier family 7 member 7)
- IFI30 (IFI30 lysosomal thiol reductase)
- MS4A7 (membrane spanning 4-domains A7)
- CD300LF (CD300 molecule like family member f)
- CYTH4 (cytohesin 4)
- TYMP (thymidine phosphorylase)
- IL1RN (interleukin 1 receptor antagonist)
- MARCO (macrophage receptor with collagenous structure)
- FCGR3A (Fc gamma receptor IIIa)
- IL10RB (interleukin 10 receptor subunit beta)
- CASP1 (caspase 1)
- TYROBP (transmembrane immune signaling adaptor TYROBP)
- HCK (HCK proto-oncogene, Src family tyrosine kinase)
- LYZ (lysozyme)
- CSF2RB (colony stimulating factor 2 receptor subunit beta)
- CCR1 (C-C motif chemokine receptor 1)
- SLAMF8 (SLAM family member 8)
- CLEC12A (C-type lectin domain family 12 member A)
- ANPEP (alanyl aminopeptidase, membrane)
- FPR3 (formyl peptide receptor 3)
- MILR1 (mast cell immunoglobulin like receptor 1)
- CARD6 (caspase recruitment domain family member 6)
- FPR1 (formyl peptide receptor 1)
- UBA7 (ubiquitin like modifier activating enzyme 7)
- CD33 (CD33 molecule)
- IL1B (interleukin 1 beta)
- ITGAM (integrin subunit alpha M)
- TREM1 (triggering receptor expressed on myeloid cells 1)
- ITGB2 (integrin subunit beta 2)
- PLAUR (plasminogen activator, urokinase receptor)
- ITGAX (integrin subunit alpha X)
- SPI1 (Spi-1 proto-oncogene)
- HLA-E (major histocompatibility complex, class I, E)
- MLKL (mixed lineage kinase domain like pseudokinase)
- NCF2 (neutrophil cytosolic factor 2)
- CD14 (CD14 molecule)
- MS4A4A (membrane spanning 4-domains A4A)
- IFI35 (interferon induced protein 35)
- LILRB4 (leukocyte immunoglobulin like receptor B4)
- CD86 (CD86 molecule)
- TNFRSF14 (TNF receptor superfamily member 14)
- LY86 (lymphocyte antigen 86)
- CSF1R (colony stimulating factor 1 receptor)
- SIGLEC9 (sialic acid binding Ig like lectin 9)
- BCL2A1 (BCL2 related protein A1)
- LILRB3 (leukocyte immunoglobulin like receptor B3)
- EVI2B (ecotropic viral integration site 2B)
- MNDA (myeloid cell nuclear differentiation antigen)
- LY96 (lymphocyte antigen 96)
- CD300LB (CD300 molecule like family member b)
- TNFRSF1B (TNF receptor superfamily member 1B)
- CLEC10A (C-type lectin domain containing 10A)
- MOB3C (MOB kinase activator 3C)
- TLR1 (toll like receptor 1)
- FCER1G (Fc epsilon receptor Ig)
- TBXAS1 (thromboxane A synthase 1)
